Relations of Homo sapiens MITD1 in curated interaction databases, through Pathway Commons

MITD1 interacts with APBA1 (BioGRID) [PMID 33961781]; ATF7 (IntAct/BioGRID) [PMID 20195357]; ATP6AP2 (IntAct/BioGRID) [PMID 26496610]; ATP6V1A (IntAct) [PMID 21674799]; ATP6V1B1 (BioGRID) [PMID 21674799]; CALM1 (BioGRID) [PMID 35271311]; CALM2 (BioGRID) [PMID 35271311]; CALM3 (BioGRID) [PMID 35271311]; CARD10 (IntAct/BioGRID) [PMID 32296183]; CENPU (IntAct/BioGRID) [PMID 26496610]; CHMP1A (IntAct/BioGRID) [PMID 32296183]; CHMP1B (IntAct/BioGRID) [PMID 32296183]; CHMP2A (IntAct/BioGRID/HPRD) [PMID 16730941, 32296183]; CHMP4B (IntAct/BioGRID) [PMID 26496610]; CHMP5 (IntAct/BioGRID) [PMID 25416956]; CLTA (BioGRID) [PMID 35271311]; CLTC (IntAct/BioGRID) [PMID 26496610]; DSCAM (IntAct) [PMID 35914814]; EEF1A1 (IntAct/BioGRID) [PMID 30021884]; GPHN (IntAct/BioGRID) [PMID 32296183]; HRAS (BioGRID) [PMID 30442762]; ISG15 (BioGRID) [PMID 34599178]; KANK2 (IntAct/BioGRID) [PMID 32296183]; MCPH1 (BioGRID) [PMID 29150431]; NTAQ1 (IntAct/BioGRID) [PMID 32296183].
MITD1 interacts with NUPR1 (BioGRID) [PMID 32780723]; PLEKHA4 (BioGRID) [PMID 31091453]; RAB5C (IntAct/BioGRID) [PMID 26496610]; RPRD1A (BioGRID) [PMID 26344197]; RTN3 (IntAct/BioGRID) [PMID 32296183]; SOX2 (BioGRID) [PMID 34732716]; STING1 (IntAct) [PMID 29251827]; STYX (IntAct/BioGRID) [PMID 28007894]; TFG (IntAct/BioGRID) [PMID 26496610]; TMEM132A (IntAct/BioGRID) [PMID 26496610]; TRIM14 (BioGRID) [PMID 29053956]; TTC33 (IntAct/BioGRID) [PMID 32296183]; UBC (IntAct) [PMID 26496610]; XRCC5 (IntAct/BioGRID) [PMID 26496610]; ZFYVE19 (IntAct/BioGRID) [PMID 25416956, 32296183]; ZNF655 (IntAct/BioGRID) [PMID 32296183].